Relations of Homo sapiens MRPL13 in curated interaction databases, through Pathway Commons

MRPL13 interacts with ACAD9 (BioGRID) [PMID 32877691]; APOBEC3D (BioGRID) [PMID 33961781]; ATAD3A (IntAct) [PMID 22453275]; ATAD3B (IntAct) [PMID 22453275]; AUH (BioGRID) [PMID 32877691]; AURKA (BioGRID) [PMID 32989298]; AURKAIP1 (IntAct/BioGRID) [PMID 29568061, 32737313]; BTF3 (BioGRID) [PMID 33644029]; C1QBP (BioGRID) [PMID 32877691]; CDC14B (BioGRID) [PMID 27432908]; CFTR (IntAct) [PMID 36012204]; CHCHD1 (IntAct/BioGRID) [PMID 32737313, 32877691]; COQ2 (BioGRID) [PMID 27499296]; COQ4 (BioGRID) [PMID 27499296]; COQ6 (BioGRID) [PMID 27499296]; CS (BioGRID) [PMID 32877691]; CUL3 (BioGRID) [PMID 35563538]; CUL7 (BioGRID) [PMID 22939629]; CYLD (BioGRID) [PMID 27591049]; DAP3 (IntAct) [PMID 32737313]; DDX28 (BioGRID) [PMID 33961781]; DHRS4 (BioGRID) [PMID 27499296, 33961781]; DLD (BioGRID) [PMID 22939629]; DNAJA3 (BioGRID) [PMID 33957083]; DNAJC15 (BioGRID) [PMID 33957083].
MRPL13 interacts with DNAJC19 (BioGRID) [PMID 33957083]; DNAJC28 (BioGRID) [PMID 33957083]; DNAJC9 (BioGRID) [PMID 33957083]; DPF2 (BioGRID) [PMID 28533407]; DUSP11 (BioGRID) [PMID 27432908]; ERCC6 (BioGRID) [PMID 31722399]; ESR2 (BioGRID) [PMID 29509190]; EXD2 (BioGRID) [PMID 32877691]; FAHD1 (BioGRID) [PMID 33961781]; FAM120A (BioGRID) [PMID 33961781]; FASTKD2 (BioGRID) [PMID 32877691, 33961781]; FASTKD5 (BioGRID) [PMID 32877691]; FBXW11 (BioGRID) [PMID 25900982]; FHIP2B (IntAct) [PMID 34882091]; FN1 (IntAct/BioGRID) [PMID 19738201]; GADD45GIP1 (IntAct/BioGRID) [PMID 25278503, 28892042, 32737313, 33961781]; GATD3 (BioGRID) [PMID 32877691]; GFM1 (IntAct/BioGRID) [PMID 32737313, 32877691]; GFM2 (BioGRID) [PMID 32877691]; GLO1 (BioGRID) [PMID 33961781]; GNL3 (BioGRID) [PMID 33961781]; GRSF1 (BioGRID) [PMID 32877691]; GTPBP10 (BioGRID) [PMID 33961781]; H1-7 (BioGRID) [PMID 33961781]; H2AB2 (BioGRID) [PMID 33961781].
MRPL13 interacts with H2AB3 (BioGRID) [PMID 33961781]; H2AC11 (BioGRID) [PMID 33961781]; H2AC13 (BioGRID) [PMID 33961781]; H2AC15 (BioGRID) [PMID 33961781]; H2AC16 (BioGRID) [PMID 33961781]; H2AC17 (BioGRID) [PMID 33961781]; HINT2 (BioGRID) [PMID 32877691]; HNRNPA1 (IntAct/BioGRID) [PMID 26186194, 28514442, 33961781]; HNRNPCL1 (BioGRID) [PMID 33961781]; HNRNPU (BioGRID) [PMID 22939629, 33961781]; HSCB (BioGRID) [PMID 33957083]; HSPD1 (IntAct/BioGRID) [PMID 29568061]; HTT (IntAct) [PMID 32814053]; IGF2BP3 (BioGRID) [PMID 33961781]; KIF14 (BioGRID) [PMID 31586073]; KLF15 (IntAct/BioGRID) [PMID 35140242]; L1TD1 (IntAct) [PMID 25702638]; LARP7 (BioGRID) [PMID 29845934]; LIN28A (BioGRID) [PMID 33961781]; LRPPRC (BioGRID) [PMID 32877691]; LRRK2 (IntAct) [PMID 31046837]; LTN1 (BioGRID) [PMID 29540532]; LYRM2 (BioGRID) [PMID 27499296]; MALSU1 (IntAct/BioGRID) [PMID 28892042, 33961781]; MCUB (BioGRID) [PMID 32877691].
MRPL13 interacts with MDH2 (BioGRID) [PMID 32877691]; MEPCE (BioGRID) [PMID 29845934]; METTL15 (BioGRID) [PMID 32877691]; METTL17 (BioGRID) [PMID 32877691]; MGST3 (IntAct) [PMID 29568061]; MIEF1 (IntAct) [PMID 28892042]; MKRN1 (BioGRID) [PMID 32460013]; MOV10 (BioGRID) [PMID 22658674]; MPV17 (BioGRID) [PMID 22939629]; MRM1 (BioGRID) [PMID 29568061]; MRM3 (BioGRID) [PMID 33961781]; MRPL1 (IntAct/BioGRID) [PMID 26496610, 33961781]; MRPL10 (IntAct/BioGRID) [PMID 22939629, 25278503, 28514442, 28892042, 32737313, 33961781]; MRPL11 (IntAct/BioGRID) [PMID 22939629, 25278503, 28892042, 32737313, 32877691, 33961781]; MRPL12 (IntAct/BioGRID) [PMID 28514442, 32737313, 33961781]; MRPL14 (IntAct/BioGRID) [PMID 22939629, 25278503, 28892042, 32737313]; MRPL15 (IntAct/BioGRID) [PMID 22939629, 24981860, 25278503, 28892042, 32737313, 33961781]; MRPL16 (IntAct/BioGRID) [PMID 22939629, 25278503, 28892042, 32737313, 33961781]; MRPL17 (IntAct/BioGRID) [PMID 22939629, 24981860, 25278503, 28892042, 32737313, 33961781]; MRPL18 (IntAct/BioGRID) [PMID 25278503, 26344197, 28892042, 33961781]; MRPL19 (IntAct/BioGRID) [PMID 22939629, 24981860, 25278503, 28892042, 32737313, 33961781]; MRPL2 (IntAct/BioGRID) [PMID 22939629, 25278503, 26344197, 28892042, 32737313, 33961781]; MRPL20 (IntAct/BioGRID) [PMID 25278503, 28892042, 32737313, 33961781]; MRPL21 (IntAct/BioGRID) [PMID 24981860, 25278503, 28892042, 32737313, 33961781]; MRPL22 (IntAct/BioGRID) [PMID 24981860, 25278503, 28892042, 33961781].
MRPL13 interacts with MRPL23 (IntAct/BioGRID) [PMID 22939629, 25278503, 28892042, 32737313, 33961781]; MRPL24 (IntAct/BioGRID) [PMID 22939629, 25278503, 28892042, 32737313, 33961781]; MRPL27 (IntAct/BioGRID) [PMID 24981860, 25278503, 28892042, 32737313, 33961781]; MRPL28 (IntAct/BioGRID) [PMID 24981860, 25278503, 26186194, 28514442, 28892042, 32737313 and 1 more]; MRPL3 (IntAct/BioGRID) [PMID 22939629, 25278503, 28892042, 32737313, 33961781]; MRPL30 (IntAct/BioGRID) [PMID 25278503, 28892042, 32737313, 33961781]; MRPL32 (IntAct/BioGRID) [PMID 25278503, 28892042, 32737313, 33961781]; MRPL33 (IntAct/BioGRID) [PMID 25278503, 28892042, 32737313, 33961781]; MRPL34 (IntAct/BioGRID) [PMID 25278503, 28892042, 32737313, 33961781]; MRPL35 (IntAct/BioGRID) [PMID 25278503, 28514442, 28892042, 32737313, 33961781]; MRPL36 (IntAct) [PMID 25278503, 28892042, 32737313]; MRPL37 (IntAct/BioGRID) [PMID 25278503, 26186194, 26344197, 28514442, 28892042, 32737313 and 1 more]; MRPL38 (IntAct/BioGRID) [PMID 22939629, 24981860, 25278503, 28892042, 32737313, 33961781]; MRPL39 (IntAct/BioGRID) [PMID 22939629, 24981860, 25278503, 26186194, 28514442, 28892042 and 2 more]; MRPL4 (IntAct/BioGRID) [PMID 24981860, 25278503, 26186194, 28514442, 28892042, 32737313 and 1 more]; MRPL40 (IntAct/BioGRID) [PMID 25278503, 28892042, 32737313, 33961781]; MRPL41 (IntAct/BioGRID) [PMID 22939629, 24981860, 25278503, 28514442, 28892042, 32737313 and 1 more]; MRPL42 (IntAct/BioGRID) [PMID 22939629, 25278503, 28514442, 28892042, 32737313, 33961781]; MRPL43 (IntAct/BioGRID) [PMID 25278503, 28892042, 32737313, 33961781]; MRPL44 (IntAct/BioGRID) [PMID 22939629, 24981860, 25278503, 28892042, 32737313, 33961781]; MRPL45 (IntAct/BioGRID) [PMID 22939629, 25278503, 28892042, 32737313, 33961781]; MRPL46 (IntAct/BioGRID) [PMID 25278503, 28892042, 32737313, 33961781]; MRPL47 (IntAct/BioGRID) [PMID 25278503, 26186194, 26344197, 28514442, 28892042, 32737313 and 1 more]; MRPL48 (IntAct/BioGRID) [PMID 25278503, 28892042, 32737313, 33961781]; MRPL49 (IntAct/BioGRID) [PMID 24981860, 25278503, 28892042, 32737313, 33961781].
MRPL13 interacts with MRPL50 (IntAct/BioGRID) [PMID 25278503, 26496610, 28514442, 28892042, 32737313, 33961781]; MRPL51 (IntAct/BioGRID) [PMID 25278503, 28892042, 32737313, 33961781]; MRPL52 (IntAct/BioGRID) [PMID 22939629, 25278503, 28892042, 33961781]; MRPL53 (IntAct/BioGRID) [PMID 25278503, 28892042, 32737313, 33961781]; MRPL54 (IntAct/BioGRID) [PMID 28892042, 32737313, 33961781]; MRPL55 (IntAct/BioGRID) [PMID 22939629, 28892042, 32737313, 33961781]; MRPL57 (IntAct/BioGRID) [PMID 25278503, 28892042, 32737313, 33961781]; MRPL58 (IntAct/BioGRID) [PMID 20186120, 22939629, 25278503, 28892042, 32737313, 32877691 and 1 more]; MRPL9 (IntAct/BioGRID) [PMID 22939629, 25278503, 26496610, 28892042, 32737313, 33961781]; MRPS10 (IntAct) [PMID 32737313]; MRPS11 (IntAct) [PMID 32737313]; MRPS12 (IntAct/BioGRID) [PMID 32737313, 32877691]; MRPS14 (IntAct) [PMID 32737313]; MRPS15 (IntAct) [PMID 32737313]; MRPS16 (IntAct) [PMID 32737313]; MRPS17 (IntAct) [PMID 32737313]; MRPS18A (IntAct/BioGRID) [PMID 25278503, 28892042, 32737313, 33961781]; MRPS18B (IntAct) [PMID 32737313]; MRPS18C (IntAct) [PMID 32737313]; MRPS2 (IntAct) [PMID 32737313]; MRPS21 (IntAct) [PMID 32737313]; MRPS22 (IntAct) [PMID 32737313]; MRPS23 (IntAct) [PMID 32737313]; MRPS24 (IntAct) [PMID 32737313]; MRPS25 (IntAct) [PMID 32737313].
MRPL13 interacts with MRPS26 (IntAct/BioGRID) [PMID 32737313, 32877691]; MRPS27 (IntAct) [PMID 32737313]; MRPS28 (IntAct/BioGRID) [PMID 22939629, 32737313]; MRPS30 (IntAct/BioGRID) [PMID 25278503, 26186194, 28514442, 28892042, 32737313, 33961781]; MRPS31 (IntAct) [PMID 32737313]; MRPS33 (IntAct) [PMID 32737313]; MRPS34 (IntAct) [PMID 32737313]; MRPS35 (IntAct) [PMID 32737313]; MRPS5 (IntAct) [PMID 32737313]; MRPS6 (IntAct) [PMID 32737313]; MRPS7 (IntAct) [PMID 32737313]; MRPS9 (IntAct/BioGRID) [PMID 22939629, 32737313]; MRRF (BioGRID) [PMID 32877691]; MTERF3 (BioGRID) [PMID 32877691, 33961781]; MTG1 (BioGRID) [PMID 32877691]; MTG2 (BioGRID) [PMID 32877691]; MTIF2 (BioGRID) [PMID 32877691]; MTIF3 (BioGRID) [PMID 32877691]; MTNAP1 (BioGRID) [PMID 32877691]; MTRES1 (BioGRID) [PMID 27499296, 32877691]; MTRF1 (BioGRID) [PMID 32877691]; MTRF1L (BioGRID) [PMID 32877691]; MTRFR (BioGRID) [PMID 32877691]; MYC (BioGRID) [PMID 35013218]; MYCN (BioGRID) [PMID 35013218].
MRPL13 interacts with NDUFAB1 (IntAct) [PMID 28892042]; NDUFB10 (BioGRID) [PMID 22939629]; NDUFS1 (BioGRID) [PMID 22939629]; NDUFS3 (BioGRID) [PMID 27499296]; NEIL1 (BioGRID) [PMID 33961781]; NFX1 (BioGRID) [PMID 31059266]; NGRN (BioGRID) [PMID 32877691, 33961781]; NUP42 (BioGRID) [PMID 33961781]; OGDH (BioGRID) [PMID 22939629]; OXA1L (BioGRID) [PMID 20601428, 33961781]; PDGFB (IntAct/BioGRID) [PMID 28514442]; PDHA1 (IntAct/BioGRID) [PMID 29128334]; PDK1 (IntAct/BioGRID) [PMID 29568061]; PLEKHA4 (BioGRID) [PMID 31091453]; PMPCA (BioGRID) [PMID 32877691]; PMPCB (BioGRID) [PMID 32877691]; PPAN (IntAct/BioGRID) [PMID 28514442]; PPM1K (BioGRID) [PMID 27499296]; PRKN (BioGRID) [PMID 33305682]; PRR3 (BioGRID) [PMID 33961781]; PTCD1 (BioGRID) [PMID 33961781]; PTCD3 (IntAct) [PMID 32737313]; RBMS2 (BioGRID) [PMID 33961781]; RBMS3 (BioGRID) [PMID 33961781]; RCC1L (BioGRID) [PMID 33961781].
MRPL13 interacts with RECQL4 (BioGRID) [PMID 29229926]; RHOG (BioGRID) [PMID 31871319]; RPL10 (BioGRID) [PMID 33961781]; RPL13 (IntAct/BioGRID) [PMID 26186194, 28514442, 33961781]; RPL13A (BioGRID) [PMID 33961781]; RPL17 (BioGRID) [PMID 33961781]; RPL18 (IntAct/BioGRID) [PMID 28514442]; RPL19 (BioGRID) [PMID 33961781]; RPL23A (BioGRID) [PMID 33961781]; RPL23AP32 (BioGRID) [PMID 33961781]; RPL26 (BioGRID) [PMID 33961781]; RPL27A (BioGRID) [PMID 33961781]; RPL3 (BioGRID) [PMID 33961781]; RPL31 (BioGRID) [PMID 33961781]; RPL32 (BioGRID) [PMID 33961781]; RPL35 (BioGRID) [PMID 33961781]; RPL36AL (BioGRID) [PMID 33961781]; RPL37 (BioGRID) [PMID 33961781]; RPL4 (BioGRID) [PMID 33961781]; RPL6 (IntAct/BioGRID) [PMID 26186194, 28514442, 33961781]; RPL7 (IntAct/BioGRID) [PMID 28514442]; RPS6 (IntAct/BioGRID) [PMID 29568061]; RPS8 (IntAct/BioGRID) [PMID 26186194, 28514442, 33961781]; RPS9 (BioGRID) [PMID 33961781]; RPUSD3 (BioGRID) [PMID 33961781].
MRPL13 interacts with RPUSD4 (BioGRID) [PMID 32877691]; SCFD1 (BioGRID) [PMID 22939629]; SLC25A3 (BioGRID) [PMID 22939629]; SNRNP70 (BioGRID) [PMID 29802200]; SRSF10 (BioGRID) [PMID 34316707]; SRSF3 (BioGRID) [PMID 33961781]; SRSF5 (BioGRID) [PMID 33961781]; SRSF7 (BioGRID) [PMID 33961781]; SSBP1 (BioGRID) [PMID 32877691]; TACO1 (BioGRID) [PMID 32877691]; TBRG4 (BioGRID) [PMID 32877691]; TEFM (IntAct) [PMID 21278163]; TIGD6 (IntAct/BioGRID) [PMID 26496610]; TMEM70 (BioGRID) [PMID 32877691]; TRAF6 (IntAct) [PMID 17353931]; TRIM67 (BioGRID) [PMID 36215168]; TRMT61B (IntAct/BioGRID) [PMID 29568061]; TRUB2 (BioGRID) [PMID 32877691, 33961781]; TSFM (BioGRID) [PMID 32877691]; TUFM (BioGRID) [PMID 32877691]; VWA8 (BioGRID) [PMID 32877691]; WIPI1 (BioGRID) [PMID 33499712]; YARS2 (BioGRID) [PMID 33961781]; YBX1 (IntAct/BioGRID) [PMID 22118625, 33961781]; YBX2 (BioGRID) [PMID 33961781].
MRPL13 interacts with ZC3H3 (IntAct/BioGRID) [PMID 26186194, 28514442, 33961781]; ZNF324B (IntAct/BioGRID) [PMID 28514442]; ZNF346 (BioGRID) [PMID 33961781]; ZNF574 (BioGRID) [PMID 33961781]; ZRANB1 (BioGRID) [PMID 35944360].
MRPL13 is in a complex with DAP3 (CORUM) [PMID 14681386]; GADD45GIP1 (IntAct) [PMID 14681455, 25838379, 26789594, 27023846]; KGD4 (CORUM) [PMID 14681386]; LACTB (CORUM) [PMID 14681386]; MRPL1 (IntAct/CORUM) [PMID 14681386, 14681455, 25838379, 26789594, 27023846]; MRPL10 (IntAct/CORUM) [PMID 14681386, 14681455, 25838379, 26789594, 27023846]; MRPL11 (IntAct/CORUM) [PMID 14681386, 14681455, 25838379, 26789594, 27023846]; MRPL12 (IntAct/CORUM) [PMID 14681386, 14681455, 25838379, 26789594, 27023846]; MRPL14 (IntAct/CORUM) [PMID 14681386, 14681455, 25838379, 26789594, 27023846]; MRPL15 (IntAct/CORUM) [PMID 14681386, 14681455, 25838379, 26789594, 27023846]; MRPL16 (IntAct/CORUM) [PMID 14681386, 14681455, 25838379, 26789594, 27023846]; MRPL17 (IntAct/CORUM) [PMID 14681386, 14681455, 25838379, 26789594, 27023846]; MRPL18 (IntAct/CORUM) [PMID 14681386, 14681455, 25838379, 26789594, 27023846]; MRPL19 (IntAct/CORUM) [PMID 14681386, 14681455, 25838379, 26789594, 27023846]; MRPL2 (IntAct/CORUM) [PMID 14681386, 14681455, 25838379, 26789594, 27023846]; MRPL20 (IntAct/CORUM) [PMID 14681386, 14681455, 25838379, 26789594, 27023846]; MRPL21 (IntAct/CORUM) [PMID 14681386, 14681455, 25838379, 26789594, 27023846]; MRPL22 (IntAct/CORUM) [PMID 14681386, 14681455, 25838379, 26789594, 27023846]; MRPL23 (IntAct/CORUM) [PMID 14681386, 14681455, 25838379, 26789594, 27023846]; MRPL24 (IntAct/CORUM) [PMID 14681386, 14681455, 25838379, 26789594, 27023846]; MRPL27 (IntAct/CORUM) [PMID 14681386, 14681455, 25838379, 26789594, 27023846]; MRPL28 (IntAct/CORUM) [PMID 14681386, 14681455, 25838379, 26789594, 27023846]; MRPL3 (IntAct/CORUM) [PMID 14681386, 14681455, 25838379, 26789594, 27023846]; MRPL30 (IntAct/CORUM) [PMID 14681386, 14681455, 25838379, 26789594, 27023846]; MRPL32 (IntAct/CORUM) [PMID 14681386, 14681455, 25838379, 26789594, 27023846].
MRPL13 is in a complex with MRPL33 (IntAct/CORUM) [PMID 14681386, 14681455, 25838379, 26789594, 27023846]; MRPL34 (IntAct/CORUM) [PMID 14681386, 14681455, 25838379, 26789594, 27023846]; MRPL35 (IntAct/CORUM) [PMID 14681386, 14681455, 25838379, 26789594, 27023846]; MRPL36 (IntAct/CORUM) [PMID 14681386, 14681455, 25838379, 26789594, 27023846]; MRPL37 (IntAct/CORUM) [PMID 14681386, 14681455, 25838379, 26789594, 27023846]; MRPL38 (IntAct/CORUM) [PMID 14681386, 14681455, 25838379, 26789594, 27023846]; MRPL39 (IntAct/CORUM) [PMID 14681386, 14681455, 25838379, 26789594, 27023846]; MRPL4 (IntAct/CORUM) [PMID 14681386, 14681455, 25838379, 26789594, 27023846]; MRPL40 (IntAct/CORUM) [PMID 14681386, 14681455, 25838379, 26789594, 27023846]; MRPL41 (IntAct/CORUM) [PMID 14681386, 14681455, 25838379, 26789594, 27023846]; MRPL42 (IntAct/CORUM) [PMID 14681386, 14681455, 25838379, 26789594, 27023846]; MRPL43 (IntAct/CORUM) [PMID 14681386, 14681455, 25838379, 26789594, 27023846]; MRPL44 (IntAct/CORUM) [PMID 14681386, 14681455, 25838379, 26789594, 27023846]; MRPL45 (IntAct/CORUM) [PMID 14681386, 14681455, 25838379, 26789594, 27023846]; MRPL46 (IntAct/CORUM) [PMID 14681386, 14681455, 25838379, 26789594, 27023846]; MRPL47 (IntAct/CORUM) [PMID 14681386, 14681455, 25838379, 26789594, 27023846]; MRPL48 (IntAct/CORUM) [PMID 14681386, 14681455, 25838379, 26789594, 27023846]; MRPL49 (IntAct/CORUM) [PMID 14681386, 14681455, 25838379, 26789594, 27023846]; MRPL50 (IntAct/CORUM) [PMID 14681386, 14681455, 25838379, 26789594, 27023846]; MRPL51 (IntAct/CORUM) [PMID 14681386, 14681455, 25838379, 26789594, 27023846]; MRPL52 (IntAct/CORUM) [PMID 14681386, 14681455, 25838379, 26789594, 27023846]; MRPL53 (IntAct/CORUM) [PMID 14681386, 14681455, 25838379, 26789594, 27023846]; MRPL54 (IntAct/CORUM) [PMID 14681386, 14681455, 25838379, 26789594, 27023846]; MRPL55 (IntAct/CORUM) [PMID 14681386, 14681455, 25838379, 26789594, 27023846]; MRPL57 (IntAct) [PMID 14681455, 25838379, 26789594, 27023846].
MRPL13 is in a complex with MRPL58 (IntAct) [PMID 14681455, 25838379, 26789594, 27023846]; MRPL9 (IntAct/CORUM) [PMID 14681386, 14681455, 25838379, 26789594, 27023846]; MRPS10 (CORUM) [PMID 14681386]; MRPS11 (CORUM) [PMID 14681386]; MRPS12 (CORUM) [PMID 14681386]; MRPS14 (CORUM) [PMID 14681386]; MRPS15 (CORUM) [PMID 14681386]; MRPS16 (CORUM) [PMID 14681386]; MRPS17 (CORUM) [PMID 14681386]; MRPS18A (IntAct/CORUM) [PMID 14681386, 14681455, 25838379, 26789594, 27023846]; MRPS18B (CORUM) [PMID 14681386]; MRPS18C (CORUM) [PMID 14681386]; MRPS2 (CORUM) [PMID 14681386]; MRPS21 (CORUM) [PMID 14681386]; MRPS22 (CORUM) [PMID 14681386]; MRPS23 (CORUM) [PMID 14681386]; MRPS24 (CORUM) [PMID 14681386]; MRPS25 (CORUM) [PMID 14681386]; MRPS26 (CORUM) [PMID 14681386]; MRPS27 (CORUM) [PMID 14681386]; MRPS28 (CORUM) [PMID 14681386]; MRPS30 (IntAct/CORUM) [PMID 14681386, 14681455, 25838379, 26789594, 27023846]; MRPS31 (CORUM) [PMID 14681386]; MRPS33 (CORUM) [PMID 14681386]; MRPS34 (CORUM) [PMID 14681386].
MRPL13 is in a complex with MRPS35 (CORUM) [PMID 14681386]; MRPS5 (CORUM) [PMID 14681386]; MRPS6 (CORUM) [PMID 14681386]; MRPS7 (CORUM) [PMID 14681386]; MRPS9 (CORUM) [PMID 14681386].